# potassium channel inhibitor activity

Organism: Macaca mulatta
Source: Gene Ontology annotations
Aspect: molecular function
Evidence codes: IBA biological aspect of ancestor; IEA electronic annotation

Binds to and stops, prevents, or reduces the activity of a potassium channel.

Genes annotated directly (3):
- NEDD4 (NEDD4 E3 ubiquitin protein ligase): enables, IEA
- WWP2 (WW domain containing E3 ubiquitin protein ligase 2): enables, IEA
- NEDD4L (NEDD4 like E3 ubiquitin protein ligase): enables, IEA

Genes annotated directly: enables, IBA (4):
- WNK1 (WNK lysine deficient protein kinase 1)
- WNK2 (WNK lysine deficient protein kinase 2)
- WNK3 (WNK lysine deficient protein kinase 3)
- WNK4 (WNK lysine deficient protein kinase 4)

Identifier: GO:0019870
Parent terms: is a ion channel inhibitor activity; is a potassium channel regulator activity
